Disease: pontocerebellar hypoplasia type 13
Species: Rattus norvegicus
Database: Rat Genome Database disease ontology annotations
Description: A pontocerebellar hypoplasia characterized by global developmental delay, impaired intellectual development with absent speech, microcephaly, and progressive atrophy of the cerebellar vermis and brainstem that has material basis in homozygous or compound heterozygous mutation in the VPS51 gene on chromosome 11q13.1.
Identifier: DOID:0112332
Synonyms: PCH13; VPS51-related condition
Parent terms: is a autosomal recessive disease; is a pontocerebellar hypoplasia
Evidence codes: ISO sequence orthology

Genes annotated directly (1):
- Vps51 (VPS51 subunit of GARP complex): ISO from OMIM; ISO from ClinVar PMID:25741868
